Organism: Homo sapiens
Source: miEAA, miRWalk GO mature

microRNAs (43):
hsa-miR-1292-5p hsa-miR-935 hsa-miR-192-5p hsa-miR-605-5p hsa-miR-1296-5p hsa-miR-378a-3p hsa-miR-196a-5p hsa-miR-17-5p hsa-let-7g hsa-let-7a-5p hsa-miR-20a-5p hsa-miR-320a-3p hsa-miR-93-3p hsa-miR-505-3p hsa-miR-29a-3p hsa-miR-27b-3p hsa-miR-186-5p hsa-miR-877-3p hsa-miR-7-5p hsa-miR-149-5p hsa-miR-106b-5p hsa-miR-744-5p hsa-miR-615-3p hsa-let-7g-5p hsa-miR-1307-3p
hsa-miR-1-3p hsa-miR-137-3p hsa-miR-26a-5p hsa-miR-1229-3p hsa-miR-99b-5p hsa-let-7d-5p hsa-let-7f-5p hsa-miR-25-3p hsa-miR-375-3p hsa-miR-124-3p hsa-let-7c-5p hsa-miR-148b-3p hsa-miR-34a-5p hsa-miR-16-5p hsa-miR-484 hsa-let-7b-5p hsa-miR-30c-5p hsa-miR-26b-5p

microRNA set: GO0070937 crd mediated mrna stability complex
